Disease: achromatopsia
Species: Danio rerio
Database: Alliance of Genome Resources disease annotations
Description: A color blindness that is characterized by a congenital cone color vision disorder, the inability to perceive color and to achieve satisfactory visual acuity at high light levels has material basis in autosomal recessive inheritance.
Identifier: DOID:13911
Synonyms: ACHM; monochromatism
Parent terms: is a color blindness
Child terms with annotated genes: blue cone monochromacy (2); achromatopsia 6 (2); achromatopsia 2 (1); achromatopsia 3 (1); achromatopsia 7 (1); achromatopsia 4 (1)
Evidence codes: IEA electronic annotation; TAS traceable author statement

Associated genes (4):
- cnga3a (cyclic nucleotide gated channel subunit alpha 3a): implicated via orthology, IEA based on CNGA3 (Hsa)
- cngb3.1 (cyclic nucleotide gated channel subunit beta 3, tandem duplicate 1): implicated via orthology, IEA based on CNGB3 (Hsa)
- gnat2 (G protein subunit alpha transducin 2): implicated, TAS (w21) PMID:17251445 | implicated via orthology, IEA based on Gnat2 (Mmu)
- pde6c (phosphodiesterase 6C, cGMP-specific, cone, alpha prime): implicated via orthology, IEA based on Pde6c (Mmu)

Further genes annotated to more specific terms (5):
atf6, opn1lw1, pde6ga, opn1lw2, pde6ha
